Organism: Homo sapiens
Source: Harmonizome dataset HMDB Metabolites of Enzymes
Set type: metabolite
Association: protein-metabolite associations by manual literature curation
Measurement: association by literature curation

Genes (8):
- LIPE (lipase E, hormone sensitive type)
- MGLL (monoglyceride lipase)
- MOGAT1 (monoacylglycerol O-acyltransferase 1)
- ACP6 (acid phosphatase 6, lysophosphatidic)
- AGK (acylglycerol kinase)
- MOGAT2 (monoacylglycerol O-acyltransferase 2)
- ENPP6 (ectonucleotide pyrophosphatase/phosphodiesterase 6)
- MOGAT3 (monoacylglycerol O-acyltransferase 3)

Gene set: MG(0:0/22:2(13Z,16Z)/0:0)
Link: http://www.hmdb.ca/metabolites/HMDB11553
